Organism: Rattus norvegicus
Source: miEAA, GO Annotations indirect mature

microRNAs (4):
- rno-miR-133a-5p
- rno-miR-141-3p
- rno-miR-193b-3p
- rno-miR-19b-3p

microRNA set: actin cytoskeleton reorganization (GO:0031532)
